PUS10 (Homo sapiens): relations recorded in curated interaction databases

PUS10 interacts with ABITRAM (IntAct/BioGRID) [PMID 26344197, 28514442, 32296183, 33961781, 35831314]; GLO1 (IntAct) [PMID 32296183]; KRT14 (IntAct/BioGRID) [PMID 32296183]; KRT16 (IntAct/BioGRID) [PMID 32296183]; NECAB2 (IntAct/BioGRID) [PMID 32296183]; USP25 (IntAct/BioGRID) [PMID 32296183].